Disease: HMG-CoA synthase 2 deficiency
Species: Danio rerio
Database: Alliance of Genome Resources disease annotations
Description: An amino acid metabolic disorder that is characterized clinically by episodes of decompensation (often associated with gastroenteritis or fasting) that present with vomiting, lethargy, hepatomegaly, non ketotic hypoglycemia and, in rare cases, coma and that has material basis in mutation in the HMGCS2 gene on chromosome 1p12.
Identifier: DOID:0081168
Synonyms: 3-Hydroxy-3-Methylglutaryl-CoA Synthase 2 Deficiency; 3-HYDROXY-3-METHYLGLUTARYL-COA SYNTHASE DEFICIENCY; HMGCS2D; HMGCS2 Deficiency; MITOCHONDRIAL 3-HYDROXY-3-METHYLGLUTARYL-COA SYNTHASE DEFICIENCY; Mitochondrial HMG-CoA Synthase Deficiency
Parent terms: is a autosomal recessive disease; is a mitochondrial metabolism disease; is a amino acid metabolic disorder; is a hypoglycemia
Evidence codes: IEA electronic annotation

Associated genes (1):
- hmgcs1 (3-hydroxy-3-methylglutaryl-CoA synthase 1 (soluble)): implicated via orthology, IEA based on HMGCS2 (Hsa), Hmgcs2 (Mmu)
